# t2dm

Organism: Homo sapiens
Source: Harmonizome dataset GeneRIF Biological Term Annotations
Set type: biological term
Association: gene-biological term associations from literature-supported statements describing functions of genes
Measurement: association by literature curation

Genes (143):
ABCC8, ACACB, ACE, ADIPOQ, ADIPOR2, ADRB2, ADRB3, AGER, AGTR1, ANGPTL2, APOA5, APOE, APPL1, APPL2, AQP9, ARL15, BCHE, BDNF, C5AR2, CAPN10, CAT, CAV1, CCR5, CD36, CD40,
CD40LG, CD55, CD59, CDH13, CDKAL1, CDKN2A, CETP, CFD, CNR1, CRP, CST3, CX3CL1, CX3CR1, DLK1, DNER, DPP4, ELOVL6, ENSA, FABP2, FABP5, FFAR1, FGF21, FTO, G6PC2, GCG,
GCK, GCKR, GDF15, GFPT2, GHRL, GLB1, GLO1, GSTM1, GSTP1, GSTT1, HEXB, HFE, HHEX, HIF1A, HLA-DRB1, HNF4A, HP, HSD11B1, IAPP, IDE, IGF2BP2, IL10, IL17A, IL18, IL18BP,
IL1RN, IL4, IL6, INHBA, INSL3, IRS1, IRS2, KCNA2, KCNJ11, KCNJ15, KCNQ1, KLF14, KRT18, LCAT, LEP, LEPR, LMX1A, LPIN1, LPL, MAPK8, MMP2, MMP8, MMP9, MTHFR, MTNR1B,
NAMPT, NEUROD1, NLRP3, NOS2, NOS3, NUCB1, OGG1, OPRM1, P2RY12, PARP1, PBX1, PLAT, PON1, PPARG, PPARGC1A, PRDX4, PSMA6, PTX3, RBP4, RETN, SELENOS, SERPINA12, SERPINE1, SFRP5, SLC2A1,
SLC30A8, SOCS7, SOD1, SOST, SREBF1, SUMO4, TCF7L2, TFAP2A, TLR4, TNF, TRIB3, TRPM1, UCP1, UCP2, VASP, VDR, VEGFA, VKORC1
